Organism: Drosophila melanogaster
Source: Alliance of Genome Resources disease annotations
Evidence codes: IEA electronic annotation

Associated genes (2):
- fh (frataxin): implicated, CEA (P{UAS-fh.RNAi.A}unspecified) PMID:24105471; CEA (fh<1>) PMID:27343351; CEA (P{UAS-fh.RNAi.L}unspecified) PMID:17167074; 6 more | implicated via orthology, IEA based on FXN (Hsa); IEA based on FXN (Hsa), Fxn (Mmu), YFH1 (Sce), frh-1 (Cel)
- mt:ND1 (mitochondrial NADH-ubiquinone oxidoreductase chain 1): implicated via orthology, IEA based on MT-ND1 (Hsa)

Disease: Friedreich ataxia
An autosomal recessive disease, usually of childhood onset, characterized pathologically by degeneration of the spinocerebellar tracts, posterior columns, and to a lesser extent the corticospinal tracts. Clinical manifestations include GAIT ATAXIA, pes cavus, speech impairment, lateral curvature of spine, rhythmic head tremor, kyphoscoliosis, congestive heart failure (secondary to a cardiomyopathy), and lower extremity weakness. Most forms of this condition are associated with a mutation in a gene on chromosome 9, at band q13, which codes for the mitochondrial protein frataxin. (From Adams et al., Principles of Neurology, 6th ed, p1081; N Engl J Med 1996 Oct 17;335(16):1169-75) The severity of Friedreich ataxia associated with expansion of GAA repeats in the first intron of the frataxin gene correlates with the number of trinucleotide repeats. (From Durr et al, N Engl J Med 1996 Oct 17;335(16):1169-75)
Identifier: DOID:12705
Synonyms: Friedreich's Ataxia; Friedreich's Disease; Friedreich's Familial Ataxia; Friedreich's Hereditary Ataxia; Friedreich's hereditary ataxias; Friedreich's hereditary spinal ataxia
Parent terms: is a autosomal recessive cerebellar ataxia; is a mitochondrial metabolism disease; is a primary cerebellar degeneration
Child terms with annotated genes: Friedreich ataxia 1 (1)
